# renal neoplasm

Organism: Homo sapiens
Source: Harmonizome dataset GWASdb SNP-Phenotype Associations
Set type: phenotype
Association: gene-phenotype associations by manual GWAS curation
Measurement: genetic association by data aggregation from genome-wide association and other genetic association studies

Tumors or cancers of the KIDNEY. (Experimental Factor Ontology, EFO_0003865)

Genes (83):
DLG2, TCN2, NHS, EPAS1, ITPR2, ZEB2, SCARB1, PCSK9, PDZD2, DDX1, CEP85L, USP10, APBA2, TMEM44, KAT2B, LINC00189, DCC, ABCC1, FARP1, CACNA1C, OGFRL1, FRMD8, ASCC2, PCSK6, IQSEC3,
MAN1B1, LOC146513, SHROOM3, MIR99AHG, CNTN4, ZMYND15, TTYH1, LOC100507195, BTNL2, ALKBH6, DOCK1, CLIP3, SRGAP1, PTPRO, PAQR5, GPA33, ADARB2, AIFM2, SP100, KCNJ6, GTSF1, RNF168, FAM13A, DPH6, FOXP1,
MRPL23, ARHGEF10, PPA2, PRKN, GNAI1, NUDT3, PITPNM3, DOCK5, CDH23, DGKI, TMEM222, CEP128, DAB1, PKHD1, GABRB1, AADACL3, ARID1A, INSC, LOXHD1, MARCHF1, MTHFR, SLIT3, MROH2A, RAI1, MTUS1,
ADGRB3, SASH1, ONECUT2, GPR17, AXIN2, ZC3HC1, DNAH12, TMEM132D

Link: http://jjwanglab.org/gwasdb/gwasdb2/gwasdb2/go_trait/HP:0009726
